Gene set: optic choroid
Species: Danio rerio
Database: FishEnrichr library Anatomy GeneRIF Predicted zscore
Set type: genes predicted for the term from their co-expression with genes already linked to it

Genes (40):
- cyp26b1 (cytochrome P450 family 26 subfamily B member 1)
- fzd8a (frizzled class receptor 8a)
- cav1 (caveolin 1)
- bmp3 (bone morphogenetic protein 3)
- sparc (secreted protein, acidic, cysteine-rich (osteonectin))
- boc (BOC cell adhesion associated, oncogene regulated)
- shha (sonic hedgehog signaling molecule a)
- amotl2a (angiomotin like 2a)
- kremen1 (kringle containing transmembrane protein 1)
- dusp6 (dual specificity phosphatase 6)
- pcdh18b (protocadherin 18b)
- bmp2a (bone morphogenetic protein 2a)
- crabp2a (cellular retinoic acid binding protein 2, a)
- tbxta (T-box transcription factor Ta)
- fgfr2 (fibroblast growth factor receptor 2)
- smo (smoothened, frizzled class receptor)
- cdh2 (cadherin 2, type 1, N-cadherin (neuronal))
- hes4 (hes family bHLH transcription factor 4)
- dlx3b (distal-less homeobox 3b)
- klf6a (KLF transcription factor 6a)
- notch3 (notch receptor 3)
- prp
- dla (deltaA)
- sox9a (SRY-box transcription factor 9a)
- dmbx1a (diencephalon/mesencephalon homeobox 1a)
- myo1b (myosin IB)
- ihhb (Indian hedgehog signaling molecule b)
- ifitm5 (interferon induced transmembrane protein 5)
- ccdc80 (coiled-coil domain containing 80)
- nr2f1a (nuclear receptor subfamily 2, group F, member 1a)
- nrarpa (NOTCH regulated ankyrin repeat protein a)
- gli2a (GLI family zinc finger 2a)
- fzd7b (frizzled class receptor 7b)
- bmper (BMP binding endothelial regulator)
- sulf1 (sulfatase 1)
- col2a1a (collagen, type II, alpha 1a)
- net1 (neuroepithelial cell transforming 1)
- sema3d (sema domain, immunoglobulin domain (Ig), short basic domain, secreted, (semaphorin) 3D)
- sec31a (SEC31 homolog A, COPII coat complex component)
- gpc4 (glypican 4)
